Organism: Canis lupus familiaris
Source: Gene Ontology annotations
Aspect: molecular function
Evidence codes: IBA biological aspect of ancestor; IEA electronic annotation

Genes annotated directly (3):
- P2RY1: enables, IBA; IEA
- P2RY6: enables, IBA; IEA
- P2RY12: enables, IEA

GO term: G protein-coupled ADP receptor activity
Combining with ADP and transmitting the signal across the membrane by activating an associated G-protein; promotes the exchange of GDP for GTP on the alpha subunit of a heterotrimeric G-protein complex.
Identifier: GO:0001621
Parent terms: is a G protein-coupled purinergic nucleotide receptor activity
